Organism: Rattus norvegicus
Source: MSigDB C2, Enrichment Map gene sets
Note: members projected from human orthologs

Genes (24):
Bcl2, Nr1h2, Nr4a1, Thrb, Thra, Ncor2, Rara, Ncoa1, Srebf1, Rxrg, Tnf, Ppara, Abca1, Pparg, Fam120b, Nr1h3, Vdr, Rxrb, Ppard, Rxra, Tgfb1, Nr1h4, Med1, Rarg

Pathway: PID_RXR_VDR_PATHWAY
